# PTW/PP1 phosphatase complex

Organism: Rattus norvegicus
Source: Gene Ontology annotations
Aspect: cellular component
Evidence codes: IBA biological aspect of ancestor; IEA electronic annotation; ISO sequence orthology; ISS sequence or structural similarity

A protein serine/threonine phosphatase complex that contains a catalytic subunit (PPP1CA, PPP1CB or PPP1CC) and the regulatory subunits PPP1R10 (PNUTS), TOX4 and WDR82, and plays a role in the control of chromatin structure and cell cycle progression during the transition from mitosis into interphase.

Genes annotated directly (8):
- Ppp1ca (protein phosphatase 1 catalytic subunit alpha): part of, ISS; IEA; ISO
- Ppp1cb (protein phosphatase 1 catalytic subunit beta): part of, ISS; ISO
- Ppp1cc (protein phosphatase 1 catalytic subunit gamma): part of, ISS; IEA; ISO
- Ppp1r10 (protein phosphatase 1, regulatory subunit 10): part of, ISS; IBA; IEA; ISO
- Ppp1r12a (protein phosphatase 1, regulatory subunit 12A): part of, ISS; ISO
- Prr3 (proline rich 3): part of, IBA
- Tox4 (TOX high mobility group box family member 4): part of, ISS; ISO
- Wdr82 (WD repeat domain 82): part of, IEA; ISO

Identifier: GO:0072357
Parent terms: is a protein phosphatase type 1 complex
